Organism: Candida albicans SC5314
Source: Gene Ontology annotations
Aspect: biological process
Evidence codes: IEA electronic annotation

Genes annotated directly (1):
- BNI1 (formin): acts upstream of or within, IEA

GO term: protein localization to mitotic actomyosin contractile ring
Any protein localization to actomyosin contractile ring that is involved in mitotic cytokinesis.
Identifier: GO:1904498
Synonyms: protein localisation to actomyosin contractile ring involved in cytokinesis after mitosis; protein localisation to actomyosin contractile ring involved in mitotic cytokinesis; protein localization to actomyosin contractile ring involved in cytokinesis after mitosis; protein localization to actomyosin contractile ring involved in mitotic cytokinesis
Parent terms: is a protein localization to actomyosin contractile ring; part of mitotic cytokinesis
